negative regulation of cell cycle phase transition
Xenopus laevis, Gene Ontology annotations

Any process that stops, prevents or reduces the frequency, rate or extent of cell cycle phase transition.

Identifier: GO:1901988
Synonyms: down regulation of cell cycle phase transition; down regulation of cell cycle transition; down-regulation of cell cycle phase transition; down-regulation of cell cycle transition; downregulation of cell cycle phase transition; downregulation of cell cycle transition
Parent terms: is a negative regulation of cell cycle process; is a regulation of cell cycle phase transition
Regulates: negatively regulates cell cycle phase transition
Child terms with annotated genes: cell cycle checkpoint signaling (59); negative regulation of mitotic cell cycle phase transition (48); negative regulation of meiotic cell cycle phase transition (2); negative regulation of metaphase/anaphase transition of cell cycle (13); negative regulation of cell cycle G2/M phase transition (26); negative regulation of cell cycle G1/S phase transition (8)
Aspect: biological process
Evidence codes: IEA electronic annotation

Genes annotated directly (1):
- ttk.S (TTK protein kinase S homeolog): acts upstream of or within, IEA

Further genes annotated to more specific terms (70):
abraxas1.S, apc.L, atm.L, atr.L, atrip.L, atrip.S, aurkb.L, aurkb.S, babam1.L, babam2.L, brcc3.L, bub1.L, bub1b.L, ccnd1.L, cdkn2d.L, cdkn2d.S, cep63.L, chek1.L, chek1.S, chfr.L, chmp4c.L, clspn.S, dna2.S, donson.L, dtl.L,
dtl.S, eif2ak4.L, fbxo31.L, fbxo31.S, fbxo5.L, fbxo5.S, hormad1.S, hus1.L, kntc1.L, mad1l1.L, mad2l1.L, mad2l1.S, nabp2.L, nabp2.S, nbn.L, pkmyt1.S, plk1.S, prkdc.L, prmt2.L, prmt5.S, rad1.L, rad17.L, rad9a.L, rad9b.L, rhno1.S,
rpa2.L, rpa2.S, spdl1.L, spdl1.S, taok1.L, taok1.S, taok2.L, taok3.L, ticrr.L, ticrr.S, tipin.L, tipin.S, topbp1.L, tpr.S, wee2.L, zfp36l2.L, zfp36l2.S, znf207.S, zw10.L, zwilch.S
